Transcription factor: Cat (catalase)
Organism: Mus musculus
Source: TFLink, small- and large-scale evidence (part 1 of 2)

Targets (6938):
1600014C23Rik, 1700001O22Rik, 1700056E22Rik, 1700069L16Rik, 1810010H24Rik, 1810024B03Rik, 1810049J17Rik, 2010109A12Rik, 2210016L21Rik, 2310022A10Rik, 2310033P09Rik, 2310061I04Rik, 2610021A01Rik, 2700049A03Rik, 2810021J22Rik, 2810408A11Rik, 2900026A02Rik, 3110070M22Rik, 3300002I08Rik, 4833439L19Rik, 4930408O17Rik, 4930455H04Rik, 4930522L14Rik, 4930524J08Rik, 4930553M12Rik,
4930583I09Rik, 4933402D24Rik, 4933406P04Rik, 4933407L21Rik, 4933408J17Rik, 4933427D14Rik, 5730522E02Rik, 6330409D20Rik, 6430548M08Rik, 6820408C15Rik, 9130213A22Rik, 9530068E07Rik, A330017A19Rik, A830005F24Rik, AA474408, Aaas, Aacs, Aagab, Aak1, Aamdc, Aamp, Aar2, Aars1, Aars2, Aarsd1,
Aasdh, Aasdhppt, Abca1, Abca17, Abca3, Abca7, Abca8b, Abcb10, Abcb1b, Abcb4, Abcb6, Abcc10, Abcc4, Abcc5, Abcd3, Abcd4, Abce1, Abcf1, Abcf2, Abcf3, Abcg2, Abhd11, Abhd13, Abhd16a, Abhd2,
Abhd4, Abhd5, Abhd8, Abi1, Abl1, Abl2, Ablim1, Ablim2, Abr, Abraxas1, Abt1, Abtb2, Abtb3, Acad12, Acad8, Acad9, Acadl, Acadsb, Acap3, Acat1, Acat2, Acbd4, Acbd5, Acd, Acer2,
Ache, Acly, Aco2, Acot1, Acot2, Acot4, Acot8, Acox1, Acox3, Acp1, Acp5, Acp6, Acsf3, Acss2, Actg1, Actl6a, Actl6b, Actn3, Actn4, Actr10, Actr2, Actr3, Actr3b, Actr6, Actrt3,
Acvr1b, Acvr1c, Acvr2b, Acyp1, Ada, Adam10, Adam12, Adam15, Adam17, Adam22, Adamts10, Adamts2, Adamts3, Adamts6, Adamts7, Adamts9, Adamtsl3, Adamtsl4, Adap1, Adarb1, Adck1, Adck5, Adcy7, Adcy9, Add3,
Adgra2, Adgra3, Adgrb2, Adgrb3, Adgrg6, Adgrl2, Adipor1, Adipor2, Adnp, Adnp2, Ado, Adora2b, Adpgk, Adprh, Adprm, Adra1a, Adra2b, Adrb2, Adrm1, Adsl, Aebp2, Afap1l2, Aff1, Aff4, Afg1l,
Afg2a, Afg3l1, Afg3l2, Aftph, Agap1, Agbl3, Agbl5, Agfg2, Aggf1, Agk, Agl, Ago1, Agpat1, Agpat2, Agpat3, Agrn, Agrp, Agtpbp1, Agtrap, Ahctf1, Ahcy, Ahcyl2, Ahdc1, Ahi1, Ahsa1,
Ahsa2, AI987944, Aida, Aif1l, Aifm1, Aip, Airim, Ak4, Ak9, Akap1, Akap13, Akap3, Akap8, Akip1, Akirin2, Akr1a1, Akr1b1, Akt2, Akt3, Alad, Alcam, Aldh16a1, Aldh3a2, Aldh4a1, Aldh6a1,
Aldh7a1, Aldoa, Alg1, Alg11, Alg12, Alg14, Alg5, Alg6, Alg8, Alk, Alkbh1, Alkbh4, Alkbh5, Alkbh6, Alkbh8, Als2, Alyref, Amacr, Ambra1, Amd1, Amdhd1, Amdhd2, Amigo1, Amigo2, Amot,
Ampd2, Amz2, Anapc1, Anapc10, Anapc11, Anapc13, Anapc15, Anapc16, Anapc2, Anapc5, Anapc7, Angel1, Angel2, Angptl4, Ank2, Ank3, Ankef1, Ankfy1, Ankhd1, Ankib1, Ankle1, Ankle2, Ankra2, Ankrd10, Ankrd13c,
Ankrd13d, Ankrd16, Ankrd17, Ankrd24, Ankrd26, Ankrd27, Ankrd34b, Ankrd50, Ankrd54, Ankrd9, Anks1, Anks1b, Anks3, Ankzf1, Ano10, Anp32a, Anp32e, Antxr1, Antxr2, Anxa2r2, Anxa5, Anxa6, Ap1ar, Ap1b1, Ap1g1,
Ap1m1, Ap1s1, Ap2a1, Ap2a2, Ap2b1, Ap2s1, Ap3b1, Ap3d1, Ap3m1, Ap3m2, Ap4b1, Ap4e1, Ap4m1, Ap5m1, Ap5z1, Apaf1, Apba3, Apbb1, Apbb3, Apc, Apex2, Aph1a, Aph1b, Api5, Apmap,
Apoh, App, Appbp2, Appl1, Aptx, Aqr, Arap2, Arb2a, Arcn1, Areg, Arel1, Arf1, Arf2, Arf3, Arf4, Arf6, Arfgap2, Arfgef1, Arfgef2, Arfip1, Arfip2, Arhgap11a, Arhgap12, Arhgap17, Arhgap19,
Arhgap22, Arhgap25, Arhgap26, Arhgap27, Arhgap28, Arhgap29, Arhgap31, Arhgap44, Arhgef1, Arhgef10, Arhgef10l, Arhgef11, Arhgef12, Arhgef16, Arhgef17, Arhgef18, Arhgef19, Arhgef2, Arhgef28, Arhgef39, Arhgef40, Arid1a, Arid1b, Arid3a, Arid4a,
Arid4b, Arid5b, Arih1, Ark2c, Ark2n, Arl1, Arl10, Arl2bp, Arl3, Arl4a, Arl5a, Arl5b, Arl5c, Arl6ip1, Arl6ip4, Arl6ip5, Arl6ip6, Arl8a, Arl8b, Armc1, Armc2, Armc7, Armc8, Armc9, Armh1,
Arnt, Arpc1a, Arpc2, Arpc3, Arpc4, Arpc5, Arpc5l, Arrb1, Arrb2, Arrdc2, Arrdc3, Arrdc4, Arsg, Arsk, Arv1, Arvcf, Asah1, Asap1, Asb1, Asb13, Asb3, Asb7, Asb8, Ascc1, Ascc3,
Ascl4, Asf1a, Asf1b, Ash1l, Ash2l, Asic1, Asic2, Asl, Asns, Asnsd1, Aspm, Aspscr1, Asxl1, Asxl2, Asxl3, Atad1, Atad2, Atad3a, Atad5, Atat1, Ate1, Atf1, Atf2, Atf3, Atf4,
Atf5, Atf6, Atf6b, Atf7, Atf7ip, Atg10, Atg101, Atg13, Atg14, Atg16l2, Atg2a, Atg3, Atg4c, Atg5, Atg7, Atg9a, Atl2, Atl3, Atm, Atoh1, Atosa, Atosb, Atp10a, Atp11a, Atp11b,
Atp11c, Atp13a1, Atp13a3, Atp1a2, Atp1b2, Atp1b3, Atp2b1, Atp2b4, Atp2c1, Atp5f1a, Atp5f1b, Atp5f1c, Atp5f1d, Atp5f1e, Atp5mc1, Atp5mc2, Atp5mc3, Atp5mf, Atp5mg, Atp5mk, Atp5pb, Atp5pd, Atp5po, Atp6v0a1, Atp6v0a2,
Atp6v0b, Atp6v0d1, Atp6v0e, Atp6v1a, Atp6v1d, Atp6v1f, Atp6v1g2, Atp6v1h, Atp7b, Atp8b2, Atp8b4, Atp8b5, Atp9a, Atp9b, Atpaf1, Atpaf2, Atpsckmt, Atr, Atrip, Atrnl1, Atxn1, Atxn1l, Atxn2, Atxn2l, Atxn7,
Atxn7l1, Atxn7l2, Atxn7l3, AU041133, Aup1, Aurka, Aurkaip1, Auts2, Aven, AW146154, AW551984, AW554918, Axdnd1, AY074887, Azi2, Azin1, Azin2, B230217C12Rik, B230307C23Rik, B3galnt2, B3gnt5, B3gnt7, B430218F22Rik, B4galnt3, B4galt3,
B4gat1, B9d1, Babam1, Babam2, Bach2, Bag4, Bag6, Bahcc1, Baiap2l1, Banf1, Banp, Bap1, Bard1, Barhl2, Batf3, Bax, Baz1a, Baz1b, Baz2a, Baz2b, Bbc3, Bbip1, Bbof1, Bbs2, Bbs4,
Bbs5, Bbs7, Bbs9, BC024978, BC025920, BC030500, BC049762, BC051142, BC106179, Bcan, Bccip, Bckdha, Bckdhb, Bcl10, Bcl11b, Bcl2, Bcl2l1, Bcl2l11, Bcl2l12, Bcl2l13, Bcl2l2, Bcl7a, Bcl7c, Bcl9l, Bclaf1,
Bcor, Bcorl1, Bcs1l, Bdh1, Bdnf, Bdp1, Bend3, Bend4, Bend6, Bend7, Bet1, Bet1l, Bhlhe40, Bhlhe41, Bicc1, Bicd1, Bicdl1, Bin3, Birc2, Birc3, Birc5, Bivm, Blcap, Blm, Blmh,
Bloc1s1, Bloc1s4, Bloc1s5, Bloc1s6, Bltp3a, Bltp3b, Blvra, Blvrb, Blzf1, Bmal1, Bmi1, Bmp2, Bmp2k, Bmp6, Bmp8a, Bmper, Bmpr2, Bnc2, Bnip1, Bnip2, Bod1, Bod1l, Bok, Bola1, Bola2,
Boll, Bop1, Bora, Borcs5, Borcs6, Borcs8, Bptf, Braf, Brap, Brca1, Brca2, Brcc3, Brd10, Brd2, Brd4, Brd8, Brf2, Brinp3, Brip1, Brix1, Brk1, Brme1, Brms1, Brms1l, Brox,
Brpf1, Brpf3, Brsk1, Brwd1, Bsdc1, Bsg, Bsn, Bspry, Btbd10, Btbd2, Btbd7, Btbd8, Btbd9, Btd, Btf3, Btf3l4, Btg1, Btg2, Btg3, Btrc, Bub1b, Bud13, Bud31, Bysl, C1d,
C1qbp, C2, C2cd2l, C2cd5, C8g, Ca10, Ca11, Ca2, Ca7, Caap1, Cab39, Cab39l, Cabin1, Cables2, Cabp1, Cabp4, Cabp7, Cacfd1, Cachd1, Cacna1a, Cacna1b, Cacna1h, Cacna2d3, Cacnb2, Cacnb3,
Cacng3, Cactin, Cacul1, Cacybp, Cadm2, Cadps2, Cage1, Calb1, Calcoco1, Cald1, Calm1, Calm2, Calm3, Calr, Calr3, Calu, Camk1, Camk2d, Camk2n2, Camkk1, Camkmt, Camkv, Caml, Camsap1, Camsap2,
Camsap3, Camta1, Cand1, Cand2, Cant1, Cap1, Capns1, Caprin2, Carf, Carhsp1, Carinh, Carm1, Carmil3, Cars1, Caskin2, Casp2, Casp7, Casp8, Casp8ap2, Casr, Castor2, Casz1, Cat, Catsper2, Catsperd,
Catspere2, Catsperg1, Cbarp, Cbfa2t2, Cbfa2t3, Cbfb, Cbl, Cblb, Cbll1, Cbln1, Cbln3, Cbx1, Cbx2, Cbx5, Cbx6, Cby1, Ccar1, Ccar2, Ccbe1, Ccdc102a, Ccdc106, Ccdc107, Ccdc116, Ccdc120, Ccdc122,
Ccdc126, Ccdc127, Ccdc134, Ccdc136, Ccdc138, Ccdc146, Ccdc148, Ccdc150, Ccdc158, Ccdc163, Ccdc171, Ccdc174, Ccdc18, Ccdc191, Ccdc192, Ccdc28a, Ccdc28b, Ccdc38, Ccdc40, Ccdc47, Ccdc51, Ccdc57, Ccdc59, Ccdc61, Ccdc66,
Ccdc69, Ccdc71, Ccdc71l, Ccdc73, Ccdc77, Ccdc82, Ccdc83, Ccdc85a, Ccdc86, Ccdc87, Ccdc88a, Ccdc9, Ccdc90b, Ccdc92, Cchcr1, Ccl25, Ccm2, Ccna2, Ccnb1, Ccnc, Ccnd3, Ccndbp1, Ccne2, Ccng1, Ccng2,
Ccni, Ccnj, Ccnjl, Ccnk, Ccnl1, Ccnl2, Ccno, Ccnt1, Ccnt2, Ccnyl1, Ccpg1, Ccr5, Ccs, Ccsap, Cct3, Cct6b, Cct7, Cct8, Ccz1, Cd109, Cd164, Cd274, Cd276, Cd28, Cd2ap,
Cd2bp2, Cd302, Cd55, Cd68, Cd82, Cda, Cdadc1, Cdan1, Cdc123, Cdc14a, Cdc14b, Cdc20, Cdc20b, Cdc23, Cdc25a, Cdc25c, Cdc26, Cdc34, Cdc37, Cdc37l1, Cdc40, Cdc42, Cdc42bpa, Cdc45, Cdc50a,
Cdc5l, Cdc6, Cdc7, Cdc73, Cdca2, Cdca3, Cdca5, Cdca7l, Cdca8, Cdh1, Cdh22, Cdh23, Cdh24, Cdh4, Cdh8, Cdin1, Cdipt, Cdiptos, Cdk10, Cdk11b, Cdk12, Cdk13, Cdk14, Cdk19, Cdk2,
Cdk20, Cdk2ap1, Cdk2ap2, Cdk5, Cdk5rap1, Cdk5rap2, Cdk5rap3, Cdk6, Cdk8, Cdkal1, Cdkl3, Cdkl5, Cdkn2aip, Cdkn2c, Cdkn3, Cdnf, Cdpf1, Cdr2, Cds1, Cdyl, Cdyl2, Cebpa, Cebpb, Cebpd, Cebpg,
Cecr2, Celf1, Celf5, Celf6, Celsr1, Celsr3, Cenatac, Cend1, Cenpa, Cenpb, Cenpc1, Cenpe, Cenpf, Cenph, Cenpi, Cenpk, Cenpl, Cenpn, Cenpo, Cenpp, Cenpq, Cenps, Cenpt, Cenpu, Cenpv,
Cenpw, Cenpx, Cep104, Cep112, Cep120, Cep126, Cep128, Cep135, Cep162, Cep164, Cep170, Cep19, Cep20, Cep250, Cep290, Cep295, Cep44, Cep57, Cep57l1, Cep63, Cep72, Cep76, Cep78, Cep85, Cep89,
Cep95, Cep97, Cept1, Cerkl, Cers5, Cert1, Cetn2, Cfap119, Cfap184, Cfap20, Cfap210, Cfap221, Cfap251, Cfap299, Cfap300, Cfap36, Cfap410, Cfap45, Cfap54, Cfap61, Cfap65, Cfap97d1, Cfap97d2, Cflar, Cftr,
Cgas, Cggbp1, Cgn, Cgrrf1, Chac2, Chaf1a, Chaf1b, Chchd1, Chchd2l2, Chchd3, Chchd4, Chchd5, Chchd6, Chchd7, Chd1, Chd1l, Chd6, Chd7, Chek1, Chek2, Chfr, Chga, Chic2, Chid1, Chka,
Chkb, Chmp1a, Chmp2a, Chmp2b, Chmp4b, Chmp5, Chmp7, Chordc1, Chp1, Chpf, Chpf2, Chpt1, Chrac1, Chrm2, Chrm3, Chrna7, Chrnb1, Chrnb2, Chst15, Chst2, Chst3, Chst8, Chsy1, Chsy3, Chtf8,
Churc1, Ciao2a, Ciao2b, Ciao3, Ciapin1, Ciart, Cib1, Cic, Cilk1, Cinp, Cipc, Cirbp, Cirsr, Cisd1, Cisd2, Cish, Cit, Cited1, Cited2, Ckap2l, Ckap4, Cklf, Cks1b, Cks2, Clasp1,
Clasrp, Clba1, Clca3a2, Clcc1, Clcn2, Clcn3, Clcn4, Clcn7, Cldn12, Cldn23, Cldnd1, Clec16a, Clgn, Clic1, Clic4, Clic5, Clint1, Clip1, Clip2, Clk1, Clk2, Clk4, Clmp, Cln3, Cln5,
Cln8, Clns1a, Clock, Clp1, Clpb, Clpp, Clptm1, Clptm1l, Clpx, Clstn1, Clta, Cltc, Cluh, Cmas, Cmc1, Cmc2, Cmip, Cmpk1, Cmss1, Cmtr1, Cmtr2, Cnbp, Cndp2, Cnih2, Cnih4,
Cnksr3, Cnnm3, Cnnm4, Cnot1, Cnot10, Cnot11, Cnot12, Cnot2, Cnot3, Cnot4, Cnot6, Cnot6l, Cnot8, Cnot9, Cnp, Cnppd1, Cnpy2, Cnpy3, Cnr1, Cnrip1, Cnst, Cntd1, Cntln, Cntrl, Coa3,
Coa4, Coa6, Coasy, Cobl, Cobll1, Coch, Cog3, Cog5, Cog7, Cog8, Col13a1, Col23a1, Col25a1, Col27a1, Col5a1, Col9a1, Colgalt1, Commd1, Commd10, Commd1b, Commd2, Commd4, Commd5, Commd6, Commd7,
Commd8, Comtd1, Copb1, Copb2, Cope, Copg2, Cops4, Cops6, Cops7b, Cops8, Copz1, Coq10b, Coq4, Coq6, Coq8a, Coq9, Coro1b, Coro2a, Coro2b, Cox10, Cox11, Cox15, Cox16, Cox17, Cox18,
Cox19, Cox20, Cox5a, Cox5b, Cox5b-ps, Cox6a1, Cox6c, Cox7a1, Cox7a2, Cox7a2l, Coxfa4, Coxfa4l3, Cpap, Cpd, Cpeb3, Cped1, Cplane1, Cpm, Cpne1, Cpne3, Cpne5, Cpsf1, Cpsf3, Cpsf4, Cpsf6,
Cpsf7, Cr1l, Cramp1, Crat, Crbn, Crcp, Creb3, Creb3l2, Creb5, Crebl2, Crebzf, Creg2, Creld1, Creld2, Crem, Crip2, Cript, Crk, Crkl, Crlf2, Crlf3, Crls1, Crnkl1, Crtac1, Crtap,
Crtc1, Crtc2, Crybb3, Cryz, Cryzl1, Cs, Cse1l, Csgalnact1, Csnk1a1, Csnk1g1, Csnk1g2, Csnk1g3, Csnk2a1, Csnk2b, Cspp1, Csrnp2, Cst3, Cstad, Cstf2, Cstf2t, Cstf3, Ctc1, Ctdnep1, Ctdp1, Ctdsp1,
Ctdspl2, Cth, Ctif, Ctnna3, Ctnnal1, Ctnnb1, Ctnnbl1, Ctnnd1, Ctr9, Ctsa, Ctse, Cttn, Ctu2, Ctxnd1, Cul1, Cul3, Cul4a, Cul9, Cutc, Cux1, Cux2, Cwc15, Cwc25, Cwc27, Cwf19l2,
Cxcl12, Cxcr4, Cxcr6, Cxxc1, Cxxc4, Cxxc5, Cyb561, Cyb561d2, Cyb5a, Cyb5b, Cyb5d1, Cyb5d2, Cyb5r1, Cyb5rl, Cycs, Cyhr1, Cyld, Cyp1b1, Cyp20a1, Cyp21a1, Cyp39a1, Cyp4v3, Cyp51, Cyren, Cyrib,
Cys1, Cystm1, Cyth1, Cyth2, Czib, D17H6S53E, D2hgdh, D330020A13Rik, D3Ertd751e, D630045J12Rik, D8Ertd738e, D930020B18Rik, D930048N14Rik, Daam1, Dab1, Dab2, Dab2ip, Dact1, Dact2, Dact3, Dad1, Dalrd3, Dap, Dapk3, Dars1,
Dars2, Daxx, Dazap1, Dazap2, Dbf4, Dbi, Dbil5, Dbn1, Dbnl, Dbp, Dbr1, Dcaf1, Dcaf10, Dcaf11, Dcaf12, Dcaf13, Dcaf15, Dcaf17, Dcaf6, Dcaf8, Dcakd, Dcbld1, Dcbld2, Dcdc2a, Dclk1,
Dclk2, Dclre1a, Dclre1b, Dclre1c, Dcp1a, Dcp1b, Dcp2, Dctn3, Dctn4, Dctn5, Dctn6, Dctpp1, Dcun1d1, Dcun1d2, Dcun1d3, Dcun1d4, Dcun1d5, Dda1, Ddah1, Ddah2, Ddb1, Ddb2, Ddhd2, Ddi2, Ddias,
Ddit3, Ddost, Ddrgk1, Ddx10, Ddx11, Ddx18, Ddx19a, Ddx19b, Ddx20, Ddx23, Ddx27, Ddx31, Ddx39a, Ddx39b, Ddx42, Ddx47, Ddx49, Ddx50, Ddx51, Ddx52, Ddx54, Ddx55, Ddx59, Ddx6, Ddx60,
Decr1, Dedd, Dedd2, Degs1, Dennd10, Dennd1b, Dennd4c, Dennd5b, Dennd6b, Denr, Depdc5, Depdc7, Derl2, Derl3, Derpc, Desi1, Det1, Dffb, Dgat1, Dgcr8, Dgka, Dgkg, Dgki, Dgkk, Dgkq,
Dgkz, Dguok, Dhcr7, Dhdds, Dhfr, Dhodh, Dhps, Dhrs1, Dhrs3, Dhrs7, Dhrs7b, Dhx15, Dhx16, Dhx29, Dhx30, Dhx32, Dhx33, Dhx34, Dhx35, Dhx36, Dhx37, Dhx38, Dhx40, Dhx8, Diablo,
Diaph1, Diaph2, Dicer1, Dido1, Dip2a, Dip2c, Dipk1a, Dipk2a, Dis3, Dis3l, Disc1, Dixdc1, Dkc1, Dlc1, Dld, Dlec1, Dlg1, Dlgap3, Dlgap4, Dlgap5, Dll1, Dll3, Dlx4, Dmac1, Dmac2,
Dmap1, Dmtf1, Dmwd, Dmxl1, Dmxl2, Dna2, Dnaaf10, Dnaaf4, Dnaaf5, Dnah17, Dnah6, Dnah7a, Dnah7c, Dnai1, Dnai7, Dnaja1, Dnajb1, Dnajb11, Dnajb12, Dnajb14, Dnajb3, Dnajb4, Dnajb5, Dnajb6, Dnajb9,
Dnajc1, Dnajc10, Dnajc11, Dnajc12, Dnajc13, Dnajc15, Dnajc16, Dnajc17, Dnajc24, Dnajc27, Dnajc3, Dnajc7, Dnajc8, Dnajc9, Dnal1, Dnal4, Dnali1, Dnase1l1, Dnhd1, Dnm1, Dnm1l, Dnm2, Dnmt3a, Dnpep, Dnph1,
Dnttip1, Doc2b, Dock1, Dock10, Dock4, Dock5, Dock8, Dohh, Dok2, Dok6, Dolk, Donson, Dot1l, Dpcd, Dpf2, Dph2, Dph3, Dph5, Dph6, Dph7, Dpm2, Dpp7, Dpp8, Dpp9, Dpy19l1,
Dpy19l3, Dpy19l4, Dpy30, Dpysl5, Dr1, Dram1, Dram2, Drap1, Drc1, Drc10, Drc3, Drd1, Drg2, Dscc1, Dse, Dsel, Dstn, Dstyk, Dtd1, Dtwd1, Dtwd2, Dtx3, Dtymk, Dus1l, Dus2,
Dus3l, Dus4l, Dusp1, Dusp10, Dusp11, Dusp14, Dusp15, Dusp16, Dusp18, Dusp23, Dusp3, Dusp5, Dusp6, Dusp7, Dut, Dux, Dvl1, Dvl2, Dxo, Dync1h1, Dync1i2, Dync1li2, Dync2h1, Dync2i1, Dync2li1,
Dynll1, Dynll2, Dynlrb1, Dynlt1, Dynlt2b, Dyrk1a, Dyrk1b, Dyrk3, Dzip1, E130114P18Rik, E2f1, E2f2, E2f3, E2f4, E2f6, E2f7, E2f8, E4f1, Eaf1, Eaf2, Eapp, Ebag9, Ebf4, Ebp, Ecd,
Ece1, Ech1, Echdc1, Eci2, Ecpas, Ect2, Edc3, Edem1, Edem3, Ednrb, Edrf1, Eea1, Eed, Eef1a1, Eef1akmt1, Eef1akmt2, Eef1b2, Eef1e1, Eef1g, Eef2, Eef2kmt, Eepd1, Efcab10, Efcab14, Efcab6,
Efcab7, Efcab9, Efhd2, Efl1, Efna1, Efna2, Efna3, Efna4, Efna5, Efr3a, Efr3b, Egfem1, Egfl7, Egflam, Egln2, Egr2, Egr3, Ehbp1l1, Ehd1, Ehd4, Ehmt2, Eid2, Eif1, Eif1ad, Eif2a,
Eif2ak1, Eif2ak3, Eif2ak4, Eif2b1, Eif2b2, Eif2b3, Eif2b4, Eif2b5, Eif2s2, Eif3b, Eif3c, Eif3d, Eif3e, Eif3f, Eif3g, Eif3h, Eif3i, Eif3j1, Eif3k, Eif3l, Eif4b, Eif4e, Eif4e2, Eif4enif1, Eif4g1,
Eif4g3, Eif5, Eif5a, Eif5a2, Eif5b, Eif6, Elac1, Elapor1, Elapor2, Elavl1, Elavl2, Elf2, Elk3, Elk4, Ell, Ell2, Elmo1, Elmo2, Elmod2, Elmod3, Eloa, Elob, Elobl, Eloc, Elof1,
Elovl2, Elovl5, Elovl6, Elp1, Elp2, Elp3, Elp4, Elp5, Emc10, Emc3, Emc4, Emc6, Emc7, Emd, Eml6, Emp1, Emsy, Emx2, Enc1, Endov, Engase, Enkd1, Enkur, Eno1, Eno4,
Enox2, Enpp4, Enthd1, Entpd1, Entpd5, Entrep3, Eny2, Ep300, Epb41, Epb41l2, Epb41l4b, Epb41l5, Epc1, Epc2, Epg5, Epha1, Epha2, Epha3, Epha5, Epha7, Epha8, Ephb1, Ephb3, Ephb4, Ephb6,
Ephx4, Epm2a, Epm2aip1, Epn1, Epo, Epop, Eprs1, Eps15, Eps15l1, Eps8, Erap1, Erbb3, Erbin, Erc1, Ercc1, Ercc2, Ercc3, Ercc4, Ercc5, Ercc6, Ercc6l, Ercc8, Ergic3, Eri1, Erlec1,
Erlin1, Erlin2, Ermp1, Ero1a, Erp29, Erp44, Esco1, Esco2, Esf1, Espl1, Esr1, Esrra, Esrrb, Esrrg, Ess2, Esyt1, Esyt2, Etf1, Etfa, Etfb, Etfbkmt, Etfdh, Etfrf1, Etl4, Etnk1,
Ets1, Etv1, Etv4, Etv6, Eva1c, Evc, Evi5, Exd1, Exd2, Exo5, Exoc4, Exoc5, Exoc7, Exosc1, Exosc10, Exosc4, Exosc5, Exosc7, Exosc8, Exosc9, Exph5, Ext1, Eya1, Eya4, Ezh1,
Ezh2, Ezr, F2r, Faap100, Faap20, Fadd, Fads3, Faf1, Faf2, Fahd1, Fahd2a, Faim2, Fam110c, Fam111a, Fam117a, Fam117b, Fam120b, Fam124a, Fam131a, Fam131b, Fam131c, Fam133b, Fam135a, Fam135b, Fam13a,
Fam149b, Fam161a, Fam161b, Fam162a, Fam167a, Fam168a, Fam168b, Fam169a, Fam171b, Fam174a, Fam185a, Fam216a, Fam217b, Fam219a, Fam219b, Fam220a, Fam222b, Fam227b, Fam229b, Fam32a, Fam53a, Fam53b, Fam53c, Fam72a, Fam76a,
Fam76b, Fam78a, Fam81a, Fam8a1, Fam90a1b, Fam98a, Fam98c, Fan1, Fancc, Fancd2, Fance, Fancg, Fancl, Fancm, Fank1, Far1, Farp2, Fars2, Farsb, Fastk, Fastkd1, Fastkd2, Fastkd3, Fastkd5, Fat4,
Fbf1, Fbh1, Fbl, Fblim1, Fbn2, Fbrsl1, Fbxl12, Fbxl13, Fbxl14, Fbxl15, Fbxl16, Fbxl17, Fbxl19, Fbxl2, Fbxl20, Fbxl3, Fbxl4, Fbxl6, Fbxl7, Fbxl8, Fbxl9, Fbxo10, Fbxo2, Fbxo21, Fbxo24,
Fbxo25, Fbxo30, Fbxo31, Fbxo32, Fbxo33, Fbxo34, Fbxo36, Fbxo38, Fbxo42, Fbxo44, Fbxo45, Fbxo46, Fbxo47, Fbxo48, Fbxo5, Fbxo8, Fbxo9, Fbxw11, Fbxw17, Fbxw2, Fbxw4, Fbxw5, Fbxw7, Fbxw9, Fcf1,
Fcmr, Fcsk, Fdft1, Fdps, Fdx1, Fdxacb1, Fdxr, Fem1a, Fem1c, Fermt2, Fermt3, Ferry3, Fgd1, Fgd3, Fgd4, Fgd6, Fgf10, Fgf13, Fgf18, Fgf2, Fgf9, Fgfr1, Fgfr1op2, Fgfrl1, Fh1,
Fhad1, Fhdc1, Fhl4, Fig4, Fignl1, Filip1, Fip1l1, Fis1, Fitm2, Fiz1, Fkbp14, Fkbp15, Fkbp1a, Fkbp2, Fkbp3, Fkbp4, Flad1, Flcn, Flii, Flrt2, Flrt3, Flvcr2, Flywch1, Fmc1, Fmn1,
Fmnl1, Fmnl2, Fmr1, Fn1, Fnbp1, Fnbp4, Fndc11, Fndc3a, Fndc3b, Fndc4, Fnip2, Fntb, Fos, Fosl1, Fosl2, Foxa3, Foxc1, Foxc2, Foxj1, Foxj2, Foxj3, Foxk1, Foxm1, Foxn3, Foxn4,
Foxo1, Foxo3, Foxo4, Foxp1, Foxp2, Foxp4, Foxred1, Fras1, Frat2, Frem2, Frg1, Frg2f1, Frmpd1, Frrs1l, Frs2, Frs3, Fryl, Fsd1l, Fst, Fstl3, Fstl5, Ftl1, Ftsj3, Fuca1, Furin,
Fut8, Fuz, Fv1, Fxn, Fxr2, Fxyd6, Fyco1, Fyn, Fyttd1, Fzd1, Fzd10, Fzd4, Fzd7, Fzd8, Fzr1, G2e3, G3bp1, G6pdx, Gaa, Gab1, Gab2, Gabarap, Gabarapl2, Gabpb1, Gabra2,
Gabrg1, Gabrg2, Gadd45b, Gadd45g, Gak, Galc, Gale, Galm, Galnt1, Galnt10, Galnt13, Galnt2, Galnt4, Galr3, Gan, Ganab, Ganc, Gar1, Garin5a, Garnl3, Gars1, Gart, Gas1, Gas2, Gas2l1,
Gas7, Gatad2a, Gatad2b, Gatb, Gatc, Gatd1, Gba1, Gba2, Gbe1, Gbf1, Gbx1, Gcat, Gcc1, Gcdh, Gcfc2, Gchfr, Gdap1, Gde1, Gdf10, Gdi2, Gdpd1, Gdpgp1, Gemin2, Gemin6, Gemin7,
Gen1, Get1, Get3, Get4, Gfer, Gfm2, Gfod1, Gfpt1, Gfus, Gga1, Ggct, Ggcx, Ggnbp1, Ggps1, Ggt7, Ghitm, Ghr, Gid4, Gid8, Gigyf2, Gimap6, Gin1, Ginm1, Gins1, Gins2,
Gipc1, Git2, Gjb2, Gjb3, Gjc1, Gk5, Gkap1, Gla, Glb1, Glcci1, Glce, Gle1, Glg1, Gli1, Gli2, Gli3, Glipr1, Glis3, Glmp, Glrb, Glrx2, Glrx3, Gls, Gls2, Glt8d1,
Gltp, Glud1, Glul, Glyr1, Gm10382, Gm10406, Gm10549, Gm10643, Gm10644, Gm10645, Gm10715, Gm10717, Gm10719, Gm10720, Gm10722, Gm10941, Gm11146, Gm11168, Gm11992, Gm14325, Gm15446, Gm17324, Gm20390, Gm20403, Gm20431,
Gm20449, Gm20458, Gm20517, Gm20521, Gm20532, Gm20708, Gm21738, Gm21974, Gm21992, Gm26920, Gm27029, Gm28036, Gm28043, Gm28047, Gm28051, Gm28557, Gm28778, Gm29394, Gm29427, Gm37240, Gm42791, Gm42878, Gm43738, Gm44503, Gm49486,
Gm49948, Gm5113, Gm5141, Gm5444, Gm5447, Gm5617, Gm6658, Gm7008, Gm8113, Gm9776, Gm9903, Gm9922, Gm9949, Gm9958, Gmcl1, Gmds, Gmeb1, Gmeb2, Gmfb, Gmfg, Gmnn, Gmppb, Gmpr, Gmpr2, Gna15,
Gnai1, Gnai2, Gnal, Gnaq, Gnas, Gnb1l, Gnb2, Gne, Gng10, Gng12, Gng4, Gng5, Gnl1, Gnl2, Gnl3, Gnpda1, Gnpda2, Gns, Golga1, Golga2, Golga5, Golga7, Golgb1, Golm1, Golm2,
Golph3, Golph3l, Golt1b, Gon4l, Gon7, Gopc, Gorab, Gorasp2, Gosr1, Got1, Gpaa1, Gpank1, Gpat3, Gpat4, Gpatch1, Gpatch2, Gpatch2l, Gpatch3, Gpatch4, Gpatch8, Gpbp1, Gpbp1l1, Gpc5, Gpcpd1, Gpd1l,
Gphn, Gphr, Gpi1, Gpm6b, Gpn1, Gpn2, Gpn3, Gpr108, Gpr152, Gpr153, Gpr155, Gpr160, Gpr180, Gpr19, Gpr3, Gpr37, Gpr61, Gpr85, Gprasp3, Gprc5c, Gpt2, Gpx4, Gramd1a, Gramd1b, Gramd2b,
Gramd4, Grb2, Greb1l, Grhl1, Gria2, Grid1, Grin2a, Grin3a, Grip1, Grip2, Grk2, Grk4, Grk6, Grm1, Grm3, Grm8, Grn, Grpel1, Grpel2, Gse1, Gsk3b, Gskip, Gspt1, Gss, Gstcd,
Gstm1, Gstm5, Gsto2, Gstp1, Gstp3, Gstz1, Gtf2a1, Gtf2b, Gtf2e2, Gtf2f1, Gtf2f2, Gtf2h1, Gtf2h2, Gtf2h3, Gtf2h4, Gtf2h5, Gtf2i, Gtf3a, Gtf3c3, Gtf3c4, Gtf3c6, Gtpbp1, Gtpbp10, Gtpbp2, Gtpbp3,
Gtpbp4, Gtse1, Gucd1, Guk1, Gulp1, Gyg1, Gypa, Gys1, Gzf1, Gzmk, H1f0, H1f10, H1f2, H1f4, H2-K1, H2-Q4, H2-Q7, H2-T23, H2ac11, H2ac12, H2ac13, H2ac15, H2ac18, H2ac20, H2ac22,
H2ac23, H2ac25, H2ac4, H2ac6, H2ac7, H2ac8, H2aj, H2ax, H2az1, H2az2, H2bc12, H2bc14, H2bc18, H2bc21, H2bc3, H2bc4, H2bc7, H2bc9, H3-3a, H3c1, H3c2, H4c1, Haao, Hacd1, Hacd2,
Hace1, Hacl1, Hacl2, Hadha, Hadhb, Hagh, Haghl, Hap1, Hapln2, Harbi1, Hars1, Hars2, Haspin, Hat1, Haus2, Haus3, Haus4, Haus5, Haus6, Hbp1, Hcn1, Hcn2, Hcrtr2, Hdac1, Hdac4,
Hdac5, Hddc3, Hdgf, Hdgfl2, Hdhd2, Hdhd5, Hdlbp, Heatr3, Heatr5b, Heatr6, Heca, Hectd1, Hectd2, Hectd3, Heg1, Helq, Helz, Hemk1, Hepacam2, Herc1, Herc2, Herc3, Herpud1, Herpud2, Hes1,
Hexa, Hexd, Hexim1, Hexim2, Hey2, Hibch, Hic1, Hid1, Hif1an, Hif3a, Higd1a, Higd2a, Hikeshi, Hinfp, Hint1, Hint3, Hip1, Hipk2, Hira, Hirip3, Hist1h2ap, Hivep1, Hivep2, Hivep3, Hjurp,
Hk2, Hlf, Hmbox1, Hmces, Hmg20a, Hmg20b, Hmga1, Hmga2, Hmgb1, Hmgb2, Hmgcll1, Hmgcr, Hmgcs1, Hmgn1, Hmgn2, Hmgn3, Hmgxb3, Hmmr, Hmox1, Hnmt, Hnrnpa0, Hnrnpa3, Hnrnpab, Hnrnpc, Hnrnpd,
Hnrnpf, Hnrnph1, Hnrnph2, Hnrnph3, Hnrnpl, Hnrnpll, Hnrnpm, Hnrnpu, Hnrnpul1, Hnrnpul2, Homez, Hook1, Hook3, Hoxb8, Hoxc10, Hoxc8, Hoxd1, Hp1bp3, Hpcal4, Hpgd, Hps1, Hps3, Hps4, Hps5, Hras,
Hrh3, Hs2st1, Hs3st1, Hs3st3b1, Hs3st4, Hs3st5, Hs6st3, Hscb, Hsd17b10, Hsd17b12, Hsd17b4, Hsd17b7, Hsd17b8, Hsdl2, Hsf1, Hsf2bp, Hsf4, Hsp90aa1, Hspa13, Hspa14, Hspa1a, Hspa1b, Hspa1l, Hspa2, Hspa4l,
Hspa5, Hspa9, Hspb3, Hspb6, Hspbap1, Hspd1, Hspe1, Hsph1, Htr6, Htra2, Hunk, Hus1, Hyal3, Hycc2, Hydin, Hykk, Hyls1, Hyou1, Iars2, Iba57, Ibsp, Ibtk, Ica1l, Icam5, Ice1,
Icmt, Id3, Id4, Idh1, Idh3a, Idi1, Ier2, Ier3ip1, Iffo1, Ifi206, Ifih1, Ifit1bl1, Ifnlr1, Ifrd1, Ifrd2, Ift122, Ift140, Ift172, Ift20, Ift22, Ift25, Ift38, Ift43, Ift46, Ift52,
Ift56, Ift70a1, Ift74, Ift80, Ift81, Ift88, Iftap, Igdcc3, Igf2bp2, Igf2bp3, Igf2r, Igfbp3, Igsf21, Igsf3, Igsf5, Igsf9, Ik, Ikbip, Ikbkb, Ikbkg, Ikzf2, Ikzf3, Ikzf4, Ikzf5, Il11ra1,
Il12rb2, Il13ra1, Il17d, Il17rd, Il1r1, Il1rap, Il1rapl2, Il20rb, Il2rb, Il2rg, Il33, Il3ra, Il4i1, Il4ra, Il6ra, Il6st, Ildr2, Ilf2, Ilf3, Ilk, Ilrun, Immp1l, Immp2l, Immt, Imp3,
Impdh1, Impdh2, Inca1, Ing2, Ing3, Ing4, Ing5, Inip, Inka1, Inka2, Ino80, Ino80b, Ino80c, Ino80e, Inpp4a, Inpp4b, Inpp5f, Insig2, Insr, Ints10, Ints12, Ints13, Ints2, Ints3, Ints4,
Ints5, Ints6, Ints7, Ints9, Invs, Ip6k1, Ipo11, Ipo4, Ipo8, Ippk, Iqank1, Iqcb1, Iqce, Iqcg, Iqch, Iqck, Iqgap2, Iqsec1, Iqsec3, Irak2, Irak4, Ireb2, Irf1, Irf2, Irf2bp1,
Irf2bp2, Irf3, Irf8, Irgm1, Irgq, Irs2, Isca1, Isca2, Iscu, Isg20l2, Ism1, Ism2, Isoc1, Isoc2a, Isoc2b, Isy1, Isyna1, Itga3, Itga6, Itga8, Itgav, Itgb1bp1, Itgb3, Itgb3bp, Itgb5,
Itpa, Itpkb, Itpr1, Itpr3, Itprip, Itsn1, Ivns1abp, Iws1, Izumo4, Jade1, Jade2, Jag1, Jak1, Jak3, Jam3, Jarid2, Jazf1, Jkamp, Jmjd6, Jmjd8, Josd1, Josd2, Jph1, Jph3, Jpt1,
Jpt2, Jrkl, Jtb, Jun, Kalrn, Kank1, Kank2, Kank4, Kansl1l, Kansl2, Kansl3, Kars1, Kat14, Kat2b, Kat6a, Kat6b, Kat7, Kat8, Katna1, Katnal1, Katnb1, Katnip, Kazald1, Kazn, Kbtbd2,
Kbtbd3, Kbtbd6, Kbtbd7, Kcmf1, Kcna2, Kcna6, Kcnab3, Kcnb1, Kcnc1, Kcnc2, Kcnc4, Kcnd1, Kcnd2, Kcnh1, Kcnh3, Kcnh8, Kcnip3, Kcnip4, Kcnj15, Kcnj2, Kcnk12, Kcnk13, Kcnk15, Kcnk7, Kcnmb4,
Kcnn2, Kcnq3, Kcnq4, Kcnq5, Kcnt2, Kctd1, Kctd12, Kctd13, Kctd15, Kctd16, Kctd18, Kctd2, Kctd21, Kctd3, Kctd5, Kctd7, Kctd9, Kdelr3, Kdm1a, Kdm2b, Kdm3a, Kdm4b, Kdm4d, Kdm5a, Kdm5c,
Kdm6a, Kdm7a, Keap1, Khdc4, Khdrbs1, Khnyn, Khsrp, Kiaa0100, Kiaa0895, Kif13a, Kif13b, Kif14, Kif15, Kif16b, Kif18a, Kif18b, Kif1c, Kif20a, Kif20b, Kif24, Kif26a, Kif2c, Kif5b, Kif7, Kif9,
Kifc1, Kifc2, Kifc3, Kifc5b, Kin, Kirrel1, Kirrel3, Kitl, Klc3, Klc4, Klf10, Klf11, Klf13, Klf14, Klf2, Klf4, Klf5, Klf7, Klf9, Klhdc3, Klhdc8b, Klhl12, Klhl17, Klhl18, Klhl21,
Klhl24, Klhl26, Klhl28, Klhl29, Klhl42, Klhl5, Klrb1c, Klrc2, Klrd1, Kmt2a, Kmt5a, Kmt5c, Knl1, Knop1, Kntc1, Kpna1, Kpna3, Kpna4, Kpna6, Kpnb1, Krabd3, Krcc1, Kremen1, Krit1, Krr1,
Ksr1, Kti12, Kxd1, Kyat3, L2hgdh, L3hypdh, L3mbtl2, L3mbtl3, Lacc1, Lamb1, Lamp1, Lamtor1, Lamtor2, Lamtor5, Lancl1, Lap3, Laptm4b, Laptm5, Large2, Larp1, Larp1b, Larp4, Larp4b, Larp7, Lars1,
Las1l, Lasp1, Lats2, Lbhd1, Lbr, Lck, Lclat1, Lcor, Lcorl, Lcp1, Ldah, Ldha, Ldlrad3, Lef1, Lekr1, Lemd1, Lemd3, Leng8, Leo1, Letm1, Letm2, Letmd1, Lgals3, Lgals4, Lgi1,
Lgmn, Lgr5, Lhfpl2, Lhpp, Lhx2, Lias, Lig3, Lig4, Lilrb4a, Limch1, Limk1, Lims1, Lims2, Lin37, Lin52, Lin54, Lin7c, Lin9, Lingo2, Lins1, Lipg, Lipt1, Litaf, Llgl1, Llph,
Lman2, Lman2l, Lmbr1, Lmbrd1, Lmbrd2, Lmf1, Lmln, Lmna, Lmnb1, Lmo2, Lmo4, Lmo7, Lmtk3, Lnpk, Lnx2, Lonp1, Lonp2, Lonrf1, Lpar1, Lpcat1, Lpcat3, Lpin2, Lrba, Lrch1, Lrch3,
Lrch4, Lrfn1, Lrfn2, Lrfn5, Lrg1, Lrguk, Lrig1, Lrig3, Lrp1, Lrp11, Lrp1b, Lrp6, Lrpprc, Lrr1, Lrrc1, Lrrc10b, Lrrc14, Lrrc20, Lrrc27, Lrrc40, Lrrc41, Lrrc42, Lrrc43, Lrrc45, Lrrc46,
Lrrc47, Lrrc51, Lrrc56, Lrrc57, Lrrc61, Lrrc7, Lrrc73, Lrrc75a, Lrrc8a, Lrrc8b, Lrrc8c, Lrrc8d, Lrrcc1, Lrrfip2, Lrriq1, Lrrn1, Lrrtm1, Lrrtm3, Lrsam1, Lrwd1, Lsg1, Lsm1, Lsm10, Lsm14a, Lsm14b,
Lsm2, Lsm3, Lsm4, Lsm5, Lsm8, Lsr, Lss, Lta4h, Ltbp1, Ltn1, LTO1, Ltv1, Luc7l, Luc7l2, Luc7l3, Lurap1l, Ly75, Ly96, Lypd1, Lypla1, Lyrm1, Lyrm2, Lyrm7, Lysmd1, Lysmd3,
Lyzl4, Lzic, Lztfl1, M6pr, Macir, Maco1, Macrod1, Macroh2a1, Mad1l1, Mad2l1bp, Maea, Maf, Maff, Mafg, Mafk, Mageb3, Magi1, Magi2, Magi3, Magoh, Magohb, Magt1, Mak16, Malt1, Maml1,
Man1b1, Man1c1, Man2c1, Manba, Manbal, Maneal, Manf, Map10, Map1a, Map1lc3a, Map2, Map2k6, Map3k1, Map3k10, Map3k11, Map3k3, Map3k5, Map3k7, Map4, Map4k1, Map4k3, Map4k5, Map6, Map6d1, Map7d1,
Map7d2, Map9, Mapk11, Mapk14, Mapk3, Mapk6, Mapk7, Mapk8ip2, Mapk9, Mapkap1, Mapkapk3, Mapkapk5, Mapkbp1, Mapre3, Mapt, Marchf2, Marchf3, Marchf5, Marchf6, Marchf7, Mark2, Mark3, Mark4, Mars1, Maskbp3,
Mast1, Mast4, Mastl, Mat2b, Matcap1, Matk, Matr3, Mau2, Mavs, Max, Mb21d2, Mbd3, Mbd4, Mbd5, Mbd6, Mbip, Mblac2, Mbnl1, Mboat2, Mboat7, Mbtd1, Mbtps1, Mc5r, Mcat, Mcc,
Mccc1, Mcee, Mcm10, Mcm2, Mcm3, Mcm3ap, Mcm4, Mcm6, Mcm7, Mcm8, Mcmbp, Mcph1, Mcrip1, Mcrs1, Mcts2, Mcu, Mdc1, Mdfi, Mdga2, Mdh1, Mdh1b, Mdh2, Mdm4, Mdn1, Mdp1,
Mea1, Meaf6, Mecr, Med1, Med10, Med11, Med12l, Med13, Med13l, Med14, Med16, Med17, Med18, Med19, Med20, Med21, Med24, Med25, Med26, Med27, Med28, Med29, Med30, Med4, Med6,
Med7, Mef2d, Megf8, Mei4, Meig1, Meis1, Meis2, Meis3, Memo1, Men1, Mepce, Mest, Met, Metap1d, Metap2, Metrnl, Mettl1, Mettl14, Mettl15, Mettl17, Mettl18, Mettl2, Mettl21a, Mettl22, Mettl23,
Mettl25, Mettl25b, Mettl26, Mettl3, Mettl4, Mettl5, Mettl6, Mettl8, Mex3c, Mex3d, Mfap1a, Mfap1b, Mfap3l, Mff, Mfn2, Mfsd1, Mfsd11, Mfsd12, Mfsd6, Mgat1, Mgat2, Mgat4c, Mgat5, Mgll, Mgme1,
Mgrn1, Mgst3, Mia2, Mib1, Mib2, Micos10, Micos13, Micu2, Mid1, Mideas, Midn, Mief1, Mief2, Mier2, Mier3, Mif, Mif4gd, Miga2, Miip, Mims2, Mindy1, Mindy2, Mindy3, Mipep, Mipol1,
Mis12, Mis18a, Mis18bp1, Misp3, Mitd1, Mitf, Mix23, Mknk1, Mknk2, Mkrn1, Mkrn2, Mks1, Mlf1, Mlh1, Mlh3, Mlip, Mllt1, Mllt10, Mllt11, Mllt3, Mllt6, Mlst8, Mlxip, Mmaa, Mmab,
Mmachc, Mmadhc, Mmd, Mme, Mmgt2, Mmp11, Mmp14, Mms22l, Mmut, Mn1, Mob1a, Mob2, Mob3a, Mob3b, Mob3c, Mob4, Mocs2, Mogs, Mon1a, Morc2a, Morc3, Morf4l1, Morf4l2, Morn1, Mosmo,
Mospd3, Mov10, Mpc1, Mpc2, Mpdu1, Mpdz, Mphosph8, Mphosph9, Mplkip, Mpnd, Mpp1, Mpp2, Mpp3, Mppe1, Mpped2, Mprip, Mpst, Mpv17, Mpv17l, Mpv17l2, Mpzl3, Mras, Mre11a, Mreg, Mrfap1
